Decreased Susceptibility To Injury MP:0005166
Mus musculus, Enrichr library MGI Mammalian Phenotype Level 4 2024

Set type: genes associated with a phenotype
Resource: http://www.informatics.jax.org/

Genes (77):
- Ace (angiotensin I converting enzyme)
- Adora2b (adenosine A2b receptor)
- Agtr1a (angiotensin II receptor, type 1a)
- Bid (BH3 interacting domain death agonist)
- C1qtnf7 (C1q and tumor necrosis factor related protein 7)
- C3 (complement component 3)
- C6 (complement component 6)
- Camk2g (calcium/calmodulin-dependent protein kinase II gamma)
- Ccr2 (C-C motif chemokine receptor 2)
- Ccr5 (C-C motif chemokine receptor 5)
- Cd300a (CD300A molecule)
- Cebpd (CCAAT/enhancer binding protein delta)
- Cfp (complement factor properdin)
- Chrnb2 (cholinergic receptor nicotinic beta 2 subunit)
- Col1a1 (collagen, type I, alpha 1)
- Cul5 (cullin 5)
- Cxcr3 (C-X-C motif chemokine receptor 3)
- Cr2 (complement receptor 2)
- Lbp (lipopolysaccharide binding protein)
- Epas1 (endothelial PAS domain protein 1)
- F2rl1 (F2R like trypsin receptor 1)
- Fam3d (FAM3 metabolism regulating signaling molecule D)
- Fasl (Fas ligand)
- Fcgr4 (Fc receptor, IgG, low affinity IV)
- Folh1 (folate hydrolase 1)
- Gpr180 (G protein-coupled receptor 180)
- Gsdme (gasdermin E)
- Hc (hemolytic complement)
- Hprt1 (hypoxanthine phosphoribosyltransferase 1)
- Ifng (interferon gamma)
- Ighm (immunoglobulin heavy constant mu)
- Il13 (interleukin 13)
- Il1b (interleukin 1 beta)
- Il4 (interleukin 4)
- Il6 (interleukin 6)
- Itgb6 (integrin beta 6)
- Kcnn4 (potassium intermediate/small conductance calcium-activated channel, subfamily N, member 4)
- Lgals3 (lectin, galactose binding, soluble 3)
- Lif (leukemia inhibitory factor)
- Mapk9 (mitogen-activated protein kinase 9)
- Masp2 (MBL associated serine protease 2)
- Mgat5b (mannoside acetylglucosaminyltransferase 5, isoenzyme B)
- Mlkl (mixed lineage kinase domain-like)
- Mmp3 (matrix metallopeptidase 3)
- Mmp7 (matrix metallopeptidase 7)
- Mmp9 (matrix metallopeptidase 9)
- Msmp (microseminoprotein, prostate associated)
- Mylk (myosin, light polypeptide kinase)
- Nampt (nicotinamide phosphoribosyltransferase)
- Ndrg2 (N-myc downstream regulated gene 2)
- Nol3 (nucleolar protein 3 (apoptosis repressor with CARD domain))
- Nos1 (nitric oxide synthase 1, neuronal)
- Nos2 (nitric oxide synthase 2, inducible)
- Parp1 (poly (ADP-ribose) polymerase family, member 1)
- Pld1 (phospholipase D1)
- Postn (periostin, osteoblast specific factor)
- Ppp3cb (protein phosphatase 3, catalytic subunit, beta isoform)
- Ptgs2 (prostaglandin-endoperoxide synthase 2)
- Rasal3 (RAS protein activator like 3)
- Retnlb (resistin like beta)
- Rnf213 (ring finger protein 213)
- S100a16 (S100 calcium binding protein A16)
- Scgb3a2 (secretoglobin, family 3A, member 2)
- Setd7 (SET domain containing (lysine methyltransferase) 7)
- Slc29a2 (solute carrier family 29 (nucleoside transporters), member 2)
- Slc34a2 (solute carrier family 34 (sodium phosphate), member 2)
- Smad3 (SMAD family member 3)
- Smoc2 (SPARC related modular calcium binding 2)
- Sorcs2 (sortilin-related VPS10 domain containing receptor 2)
- Tgm2 (transglutaminase 2, C polypeptide)
- Ticam1 (TIR domain containing adaptor molecule 1)
- Tlr4 (toll-like receptor 4)
- Trem1 (triggering receptor expressed on myeloid cells 1)
- Trpc4ap (transient receptor potential cation channel, subfamily C, member 4 associated protein)
- Trpv4 (transient receptor potential cation channel, subfamily V, member 4)
- Uaca (uveal autoantigen with coiled-coil domains and ankyrin repeats)
- Wwtr1 (WW domain containing transcription regulator 1)
